Organism: Mus musculus
Source: SMPDB, Enrichment Map gene sets
Note: members projected from human orthologs

Genes (40):
- Abcc8 (ATP-binding cassette, sub-family C member 8)
- Abcc9 (ATP-binding cassette, sub-family C member 9)
- Adrb1 (adrenergic receptor, beta 1)
- Atp1a1 (ATPase, Na+/K+ transporting, alpha 1 polypeptide)
- Atp1a2 (ATPase, Na+/K+ transporting, alpha 2 polypeptide)
- Atp1a3 (ATPase, Na+/K+ transporting, alpha 3 polypeptide)
- Atp1b1 (ATPase, Na+/K+ transporting, beta 1 polypeptide)
- Atp1b2 (ATPase, Na+/K+ transporting, beta 2 polypeptide)
- Atp1b3 (ATPase, Na+/K+ transporting, beta 3 polypeptide)
- Atp2a2 (ATPase, Ca++ transporting, cardiac muscle, slow twitch 2)
- Cacna1c (calcium channel, voltage-dependent, L type, alpha 1C subunit)
- Cacna1g (calcium channel, voltage-dependent, T type, alpha 1G subunit)
- Cacna1h (calcium channel, voltage-dependent, T type, alpha 1H subunit)
- Cacna2d2 (calcium channel, voltage-dependent, alpha 2/delta subunit 2)
- Cacnb1 (calcium channel, voltage-dependent, beta 1 subunit)
- Chrm2 (cholinergic receptor, muscarinic 2, cardiac)
- Dlg1 (discs large MAGUK scaffold protein 1)
- Hcn4 (hyperpolarization-activated, cyclic nucleotide-gated K+ 4)
- Kcna5 (potassium voltage-gated channel, shaker-related subfamily, member 5)
- Kcnd3 (potassium voltage-gated channel, Shal-related family, member 3)
- Kcne1 (potassium voltage-gated channel, Isk-related subfamily, member 1)
- Kcne2 (potassium voltage-gated channel, Isk-related subfamily, gene 2)
- Kcnh2 (potassium voltage-gated channel, subfamily H (eag-related), member 2)
- Kcnj11 (potassium inwardly rectifying channel, subfamily J, member 11)
- Kcnj2 (potassium inwardly-rectifying channel, subfamily J, member 2)
- Kcnj3 (potassium inwardly-rectifying channel, subfamily J, member 3)
- Kcnj4 (potassium inwardly-rectifying channel, subfamily J, member 4)
- Kcnj5 (potassium inwardly-rectifying channel, subfamily J, member 5)
- Kcnj8 (potassium inwardly-rectifying channel, subfamily J, member 8)
- Kcnk1 (potassium channel, subfamily K, member 1)
- Kcnq1 (potassium voltage-gated channel, subfamily Q, member 1)
- Prkaca (protein kinase, cAMP dependent, catalytic, alpha)
- Prkar1a (protein kinase, cAMP dependent regulatory, type I, alpha)
- Ryr2 (ryanodine receptor 2, cardiac)
- Scn5a (sodium channel, voltage-gated, type V, alpha)
- Slc8a1 (solute carrier family 8 (sodium/calcium exchanger), member 1)
- Snta1 (syntrophin, acidic 1)
- Sntb1 (syntrophin, basic 1)
- Sntb2 (syntrophin, basic 2)
- Tpm2 (tropomyosin 2, beta)

Pathway: Isoprenaline Action Pathway
Identifier: SMP0000663
